# Usher syndrome type 1F

Organism: Xenopus tropicalis
Source: Alliance of Genome Resources disease annotations
Evidence codes: IEA electronic annotation

An Usher syndrome type 1 that has material basis in caused by homozygous or compound heterozygous mutation in the PCDH15 gene on chromosome 10q.

Associated genes (1):
- pcdh15 (protocadherin-related 15): implicated via orthology, IEA based on PCDH15 (Hsa), Pcdh15 (Mmu), pcdh15b (Dre)

Identifier: DOID:0110832
Synonyms: USH1F; Usher syndrome type IF
Parent terms: is a Usher syndrome type 1
